Organism: Homo sapiens
Source: Harmonizome dataset DisGeNET Gene-Disease Associations
Set type: disease
Association: gene-disease associations curated from genetic association studies
Measurement: genetic association by data aggregation from genome-wide association and other genetic association studies

Genes (9):
AIFM1 GJB1 IGHMBP2 MFN2 SACS SETX TRPV4 TUBB3 VRK1

Gene list: Axonal Sensorimotor Neuropathy
Link: https://www.disgenet.org/browser/0/1/0/C0393907
